# abnormal motor nerve collateral sprouting

Organism: Mus musculus
Source: Mouse Genome Informatics, Mammalian Phenotype annotations of single-gene genotypes

aberrant response of a motor neuron to form new neuritic processes (sprouts) that emerge from the nodes of Ranvier or terminal arborizations in response to nerve injury (such as denervation), application of nerve toxin, or muscle inactivity (usually due to disease)

Genes whose perturbation gives this phenotype (6):
- Ky (kyphoscoliosis peptidase): Ky<ky>/Ky<ky> PMID:1372391
- Gas7 (growth arrest specific 7): Gas7<tm1Slch>/Gas7<tm1Slch> PMID:22662195
- Chrne (cholinergic receptor, nicotinic, epsilon polypeptide): Chrne<tm1Jrs>/Chrne<tm1Jrs> PMID:9362465
- Mir206 (microRNA 206): Mir206<tm1Eno>/Mir206<tm1Eno> PMID:20007902
- Scyl1 (SCY1-like 1 (S. cerevisiae)): Scyl1<mdf>/Scyl1<mdf> PMID:7595654
- Basp1 (brain abundant, membrane attached signal protein 1): Basp1<tm1Crni>/Basp1<tm1Crni> PMID:10871284; Basp1<tm2(Gap43)Crni>/Basp1<tm2(Gap43)Crni> PMID:10871284

Identifier: MP:0004243
Parent terms: is a abnormal collateral sprouting
